# ferrochelatase activity (GO:0004325)

Organism: Mus musculus
Source: miEAA, GO Annotations indirect mature

microRNAs (18):
mmu-miR-362-3p, mmu-miR-466n-3p, mmu-miR-329-3p, mmu-miR-466a-3p, mmu-miR-467f, mmu-miR-466d-3p, mmu-miR-466d-5p, mmu-miR-466i-5p, mmu-miR-467g, mmu-miR-466i-3p, mmu-miR-297b-3p, mmu-miR-669f-3p, mmu-miR-669m-3p, mmu-miR-122-5p, mmu-miR-466k, mmu-miR-466l-5p, mmu-miR-466f-3p, mmu-miR-466e-3p
